# Vascular progenitor cell, Heart

Organism: Homo sapiens
Source: CellMarker 2.0
Tissue: Heart
Condition: normal

Marker genes (1):
- KIT (KIT proto-oncogene, receptor tyrosine kinase): experiment (PMID 34297940)

Cell Ontology: CL:0000115
Papers: Expression dynamics of HAND1/2 in in vitro human cardiomyocyte differentiation. Stem cell reports 2021 (PMID 34297940)
